npBAF complex (GO:0071564)
Homo sapiens, miEAA, GO Annotations indirect mature

microRNAs (336):
hsa-let-7a-2-3p, hsa-let-7a-3p, hsa-let-7a-5p, hsa-let-7b-3p, hsa-let-7b-5p, hsa-let-7c-5p, hsa-let-7e-5p, hsa-let-7f-1-3p, hsa-let-7f-2-3p, hsa-let-7f-5p, hsa-let-7g-3p, hsa-let-7i-3p, hsa-miR-1-3p, hsa-miR-100-5p, hsa-miR-101-3p, hsa-miR-103a-3p, hsa-miR-106b-3p, hsa-miR-107, hsa-miR-1180-5p, hsa-miR-1182, hsa-miR-1184, hsa-miR-1185-1-3p, hsa-miR-1185-2-3p, hsa-miR-1200, hsa-miR-1205,
hsa-miR-124-3p, hsa-miR-1256, hsa-miR-126-5p, hsa-miR-1260b, hsa-miR-1266-5p, hsa-miR-127-5p, hsa-miR-1275, hsa-miR-1294, hsa-miR-1295a, hsa-miR-1303, hsa-miR-1307-3p, hsa-miR-135b-3p, hsa-miR-138-2-3p, hsa-miR-139-5p, hsa-miR-144-3p, hsa-miR-145-5p, hsa-miR-153-3p, hsa-miR-155-5p, hsa-miR-16-5p, hsa-miR-17-3p, hsa-miR-181a-2-3p, hsa-miR-182-5p, hsa-miR-1827, hsa-miR-185-5p, hsa-miR-186-5p,
hsa-miR-18a-3p, hsa-miR-18a-5p, hsa-miR-191-3p, hsa-miR-1910-3p, hsa-miR-192-3p, hsa-miR-192-5p, hsa-miR-193b-3p, hsa-miR-196a-3p, hsa-miR-196a-5p, hsa-miR-199a-3p, hsa-miR-199a-5p, hsa-miR-19a-3p, hsa-miR-19a-5p, hsa-miR-19b-1-5p, hsa-miR-19b-2-5p, hsa-miR-19b-3p, hsa-miR-203a-3p, hsa-miR-206, hsa-miR-21-5p, hsa-miR-214-5p, hsa-miR-215-5p, hsa-miR-216a-5p, hsa-miR-218-5p, hsa-miR-221-3p, hsa-miR-222-3p,
hsa-miR-223-3p, hsa-miR-23b-3p, hsa-miR-24-3p, hsa-miR-2467-5p, hsa-miR-25-3p, hsa-miR-2681-5p, hsa-miR-26b-5p, hsa-miR-296-3p, hsa-miR-29b-3p, hsa-miR-302c-5p, hsa-miR-30c-5p, hsa-miR-31-5p, hsa-miR-3129-3p, hsa-miR-3130-3p, hsa-miR-3140-5p, hsa-miR-3143, hsa-miR-3149, hsa-miR-3150b-3p, hsa-miR-3158-5p, hsa-miR-3160-3p, hsa-miR-3173-3p, hsa-miR-3175, hsa-miR-3176, hsa-miR-3177-5p, hsa-miR-3179,
hsa-miR-3182, hsa-miR-3183, hsa-miR-3185, hsa-miR-3188, hsa-miR-3190-3p, hsa-miR-32-5p, hsa-miR-3202, hsa-miR-320a-3p, hsa-miR-320c, hsa-miR-324-3p, hsa-miR-324-5p, hsa-miR-326, hsa-miR-328-3p, hsa-miR-329-5p, hsa-miR-331-3p, hsa-miR-33a-5p, hsa-miR-33b-5p, hsa-miR-342-5p, hsa-miR-34a-5p, hsa-miR-34b-3p, hsa-miR-3529-3p, hsa-miR-3611, hsa-miR-3612, hsa-miR-3613-3p, hsa-miR-3613-5p,
hsa-miR-3618, hsa-miR-363-3p, hsa-miR-3664-3p, hsa-miR-367-3p, hsa-miR-3680-3p, hsa-miR-3688-5p, hsa-miR-376a-2-5p, hsa-miR-376a-5p, hsa-miR-377-3p, hsa-miR-378a-3p, hsa-miR-381-3p, hsa-miR-382-3p, hsa-miR-3910, hsa-miR-3912-3p, hsa-miR-3973, hsa-miR-3975, hsa-miR-409-3p, hsa-miR-412-3p, hsa-miR-423-3p, hsa-miR-425-5p, hsa-miR-4260, hsa-miR-4271, hsa-miR-4282, hsa-miR-4289, hsa-miR-4303,
hsa-miR-4306, hsa-miR-4316, hsa-miR-432-3p, hsa-miR-4324, hsa-miR-4327, hsa-miR-4328, hsa-miR-4464, hsa-miR-4476, hsa-miR-4477a, hsa-miR-448, hsa-miR-4487, hsa-miR-4490, hsa-miR-450a-2-3p, hsa-miR-450b-5p, hsa-miR-4518, hsa-miR-4525, hsa-miR-4533, hsa-miR-455-3p, hsa-miR-4642, hsa-miR-4644, hsa-miR-4649-3p, hsa-miR-4652-3p, hsa-miR-4665-5p, hsa-miR-4666a-3p, hsa-miR-4667-3p,
hsa-miR-4684-5p, hsa-miR-4691-5p, hsa-miR-4695-3p, hsa-miR-4695-5p, hsa-miR-4698, hsa-miR-4699-5p, hsa-miR-4705, hsa-miR-4708-3p, hsa-miR-4719, hsa-miR-4723-3p, hsa-miR-4723-5p, hsa-miR-4725-3p, hsa-miR-4743-3p, hsa-miR-4748, hsa-miR-4750-3p, hsa-miR-4768-3p, hsa-miR-4774-5p, hsa-miR-4784, hsa-miR-4789-5p, hsa-miR-4793-3p, hsa-miR-483-5p, hsa-miR-484, hsa-miR-485-3p, hsa-miR-485-5p, hsa-miR-488-3p,
hsa-miR-490-3p, hsa-miR-493-3p, hsa-miR-493-5p, hsa-miR-5010-5p, hsa-miR-506-3p, hsa-miR-507, hsa-miR-516a-3p, hsa-miR-516b-3p, hsa-miR-5193, hsa-miR-5195-3p, hsa-miR-520f-5p, hsa-miR-520g-3p, hsa-miR-520h, hsa-miR-524-3p, hsa-miR-525-3p, hsa-miR-539-3p, hsa-miR-543, hsa-miR-544a, hsa-miR-544b, hsa-miR-548aa, hsa-miR-548ac, hsa-miR-548ae-3p, hsa-miR-548ah-3p, hsa-miR-548aj-3p, hsa-miR-548am-3p,
hsa-miR-548ap-3p, hsa-miR-548aq-3p, hsa-miR-548bb-3p, hsa-miR-548d-3p, hsa-miR-548h-3p, hsa-miR-548j-3p, hsa-miR-548l, hsa-miR-548n, hsa-miR-548t-3p, hsa-miR-548x-3p, hsa-miR-548z, hsa-miR-552-5p, hsa-miR-557, hsa-miR-5571-5p, hsa-miR-5572, hsa-miR-558, hsa-miR-5583-5p, hsa-miR-561-5p, hsa-miR-5681a, hsa-miR-5682, hsa-miR-5692a, hsa-miR-5698, hsa-miR-570-3p, hsa-miR-5702, hsa-miR-578,
hsa-miR-583, hsa-miR-585-5p, hsa-miR-602, hsa-miR-605-3p, hsa-miR-605-5p, hsa-miR-6077, hsa-miR-609, hsa-miR-6134, hsa-miR-615-3p, hsa-miR-619-3p, hsa-miR-626, hsa-miR-628-5p, hsa-miR-643, hsa-miR-644a, hsa-miR-6499-3p, hsa-miR-650, hsa-miR-6507-3p, hsa-miR-6510-3p, hsa-miR-6511a-5p, hsa-miR-6512-5p, hsa-miR-6516-5p, hsa-miR-656-3p, hsa-miR-664a-3p, hsa-miR-665, hsa-miR-671-5p,
hsa-miR-6730-5p, hsa-miR-6738-3p, hsa-miR-6748-3p, hsa-miR-6749-3p, hsa-miR-6751-5p, hsa-miR-6769b-3p, hsa-miR-6772-5p, hsa-miR-6777-5p, hsa-miR-6780b-5p, hsa-miR-6783-5p, hsa-miR-6792-3p, hsa-miR-6795-3p, hsa-miR-6803-5p, hsa-miR-6807-5p, hsa-miR-6808-5p, hsa-miR-6823-5p, hsa-miR-6830-5p, hsa-miR-6840-3p, hsa-miR-6870-3p, hsa-miR-6870-5p, hsa-miR-6872-3p, hsa-miR-6873-5p, hsa-miR-6876-3p, hsa-miR-6876-5p, hsa-miR-6878-5p,
hsa-miR-6884-5p, hsa-miR-6887-3p, hsa-miR-6889-5p, hsa-miR-6890-3p, hsa-miR-6891-5p, hsa-miR-6893-5p, hsa-miR-7-1-3p, hsa-miR-7-2-3p, hsa-miR-7-5p, hsa-miR-7109-3p, hsa-miR-7109-5p, hsa-miR-7110-3p, hsa-miR-7111-3p, hsa-miR-7111-5p, hsa-miR-7114-3p, hsa-miR-7162-3p, hsa-miR-7162-5p, hsa-miR-744-5p, hsa-miR-765, hsa-miR-7854-3p, hsa-miR-8063, hsa-miR-8065, hsa-miR-8066, hsa-miR-873-5p, hsa-miR-876-3p,
hsa-miR-877-3p, hsa-miR-891a-3p, hsa-miR-92a-3p, hsa-miR-92b-3p, hsa-miR-93-3p, hsa-miR-93-5p, hsa-miR-937-5p, hsa-miR-940, hsa-miR-9500, hsa-miR-98-3p, hsa-miR-98-5p
